Gene set: BIOCARTA_GPCR_PATHWAY
Species: Homo sapiens
Database: MSigDB 2026.2.Hs, BioCarta pathways
Description: Signaling Pathway from G-Protein Families. G-aS-coupled receptors stimulate adenylyl cyclase (AC), which synthesizes cAMP from ATP. In contrast Gai-coupled receptors inhibit AC and so reduce cAMP formation. The bg subunits from Gai and other G proteins are able to activate the MAP kinase pathways and PLCb. GPCRs coupled to the Gaq family of G proteins stimulate PLCb, which cleaves membrane phospholipids to produce IP3, which mobilizes intracellular calcium, and DAG, which activates PKC. Second messenger pathways then activate a range of effector systems to change cell behaviour; in many cases this includes the regulation of gene transcription. Dotted line shows a more indirect pathway.

Members (30):
RPS6KA3, PRKAR1B, PPP3CA, FOS, PRKAR2A, ADCY1, CALM3, RAF1, ELK1, HRAS, PRKACG, PPP3CC, NFATC1, NFATC4, CALM2, CALM1, JUN, PPP3CB, PLCG1, PRKAR1A, CREB1, MAPK3, NFATC2, MAP2K1, GNAQ,
PRKACB, PRKAR2B, PRKCB, NFATC3, PRKCA
